Organism: Homo sapiens
Source: Harmonizome dataset DrugBank Drug Targets
Set type: drug
Association: protein-drug associations by manual literature curation
Measurement: association by literature curation

Genes (9):
- CYP2D6 (cytochrome P450 family 2 subfamily D member 6 (gene/pseudogene))
- CYP2C8 (cytochrome P450 family 2 subfamily C member 8)
- CYP1A2 (cytochrome P450 family 1 subfamily A member 2)
- ABCG2 (ATP binding cassette subfamily G member 2 (JR blood group))
- PTGS1 (prostaglandin-endoperoxide synthase 1)
- CYSLTR1 (cysteinyl leukotriene receptor 1)
- CYP2E1 (cytochrome P450 family 2 subfamily E member 1)
- CYP2C9 (cytochrome P450 family 2 subfamily C member 9)
- CYP2C19 (cytochrome P450 family 2 subfamily C member 19)

Gene set: Zafirlukast
A carbamate ester that has formula C31H33N3O6S. (Chemical Entities of Biological Interest Ontology, CHEBI_10100)
Link: http://www.drugbank.ca/drugs/DB00549
